Disease: Nasopharyngeal cancer recurrent
Species: Homo sapiens
Database: DisGeNET, all sources
UMLS: C0278952
Class: Neoplastic Process

Score below 0.1, mostly text-mined (13):
TP53, AKT1, CDX2, ERCC1, EZH2, LGALS9, NPC1, PDK1, TRAF3, CD274, NOX4, HAVCR2, MIR98
